Organism: Mus musculus
Source: miEAA, GO Annotations indirect mature

microRNAs (3):
- mmu-miR-1199-5p
- mmu-miR-141-3p
- mmu-miR-200a-3p

microRNA set: CDP-glycerol diphosphatase activity (GO:0047734)
